Organism: Homo sapiens
Source: DisGeNET, all sources
Class: Disease or Syndrome

Score 0.3 or more (5):
DYNC2H1, IFT80, DYNC2I2, DYNC2I1, WDR35

Score below 0.1, mostly text-mined (1):
NEK1

Disease: Short rib-polydactyly syndrome, Verma-Naumoff type
UMLS: C0432197
